GO0001768 establishment of t cell polarity
Homo sapiens, miEAA, miRWalk GO mature

microRNAs (12):
- hsa-miR-193b-3p
- hsa-miR-335-5p
- hsa-miR-148b-3p
- hsa-miR-149-5p
- hsa-miR-124-3p
- hsa-miR-484
- hsa-miR-92a-3p
- hsa-miR-9-5p
- hsa-miR-324-3p
- hsa-miR-331-3p
- hsa-miR-1296-5p
- hsa-miR-877-3p
